microRNA set: Interactions of Vpr with host cellular proteins
Species: Homo sapiens
Database: miEAA, miRPathDB Reactome mature

microRNAs (16):
- hsa-miR-125b-5p
- hsa-miR-15b-5p
- hsa-miR-16-5p
- hsa-miR-30a-3p
- hsa-miR-3161
- hsa-miR-34a-3p
- hsa-miR-376a-2-5p
- hsa-miR-423-3p
- hsa-miR-4312
- hsa-miR-4475
- hsa-miR-5007-5p
- hsa-miR-635
- hsa-miR-6508-5p
- hsa-miR-652-3p
- hsa-miR-6847-5p
- hsa-miR-8067
